cryptococcosis
Homo sapiens, Alliance of Genome Resources disease annotations

An opportunistic mycosis that results in fungal infection and has material basis in Cryptococcus neoformans or Cryptococcus gattii.

Identifier: DOID:12053
Synonyms: Busse-Buschke's disease; cryptococcal infection; cryptococcoses; European cryptococcosis; torula; Toruloses
Parent terms: is a fungal infectious disease; is a opportunistic mycosis
Child terms with annotated genes: cryptococcal meningitis (3)
Evidence codes: IEA electronic annotation

Associated genes (1):
- CHIA (chitinase acidic): marker via orthology, IEA based on Chia (Rno)

Further genes annotated to more specific terms (3):
- CD274 (CD274 molecule)
- MBL2 (mannose binding lectin 2)
- PDCD1 (programmed cell death 1)
